# Adrenocortical Adenoma

Organism: Homo sapiens
Source: Enrichr library GeDiPNet 2023
Set type: genes associated with a disease
Resource: http://gedipnet.bicnirrh.res.in/

Genes (15):
- KCNJ5 (potassium inwardly rectifying channel subfamily J member 5)
- CACNA1S (calcium voltage-gated channel subunit alpha1 S)
- PRKACB (protein kinase cAMP-activated catalytic subunit beta)
- CDKN1A (cyclin dependent kinase inhibitor 1A)
- ATP1A1 (ATPase Na+/K+ transporting subunit alpha 1)
- MEN1 (menin 1)
- ATM (ATM serine/threonine kinase)
- KCNE3 (potassium voltage-gated channel subfamily E regulatory subunit 3)
- APC (APC regulator of Wnt signaling pathway)
- SCN4A (sodium voltage-gated channel alpha subunit 4)
- CDKN2C (cyclin dependent kinase inhibitor 2C)
- C11orf65 (chromosome 11 open reading frame 65)
- CDKN1B (cyclin dependent kinase inhibitor 1B)
- CTNNB1 (catenin beta 1)
- CDKN2B (cyclin dependent kinase inhibitor 2B)
